microRNA set: Proanthocyanidins
Species: Rattus norvegicus
Database: miEAA, SM2miR mature

microRNAs (1):
- rno-miR-122-5p
